Organism: Escherichia coli K-12
Source: Gene Ontology annotations
Aspect: biological process
Evidence codes: IBA biological aspect of ancestor; IDA direct assay; IEA electronic annotation; IMP mutant phenotype

Genes annotated directly (2):
- pntA (pyridine nucleotide transhydrogenase subunit alpha): involved in, IMP PMID:14660605; IDA PMID:16083909; IDA PMID:8941721; IBA; 1 more
- pntB (pyridine nucleotide transhydrogenase subunit beta): involved in, IMP PMID:14660605; IDA PMID:8941721; IBA

Complexes and other annotated entities (1):
- NAD(P) transhydrogenase complex: involved in, IDA PMID:8941721

Further genes annotated to more specific terms (12):
rpiB, zwf, tktA, rpiA, talB, rpe, tktB, alsE, talA, sgcE, gnd, pgl

GO term: NADPH regeneration
A metabolic process that replenishes the cellular or compartmental pool of NADPH by transfer of reducing equivalents from a donor substrate to NADP+, independent of the route or compartment involved.
Identifier: GO:0006740
Synonyms: NADP (reduced) regeneration; NADPH replenishment; reduced NADP regeneration; reduced nicotinamide adenine dinucleotide phosphate regeneration
Parent terms: is a generation of precursor metabolites and energy; is a NADP+ metabolic process
Child terms with annotated genes: pentose-phosphate shunt (12); pentose-phosphate shunt, oxidative branch (3)
